Organism: Homo sapiens
Source: Human Protein Atlas

Genes (314):
ABCA3, ACTR3B, ADCYAP1, ADCYAP1R1, ADGRL3, AK5, AKAP5, ALK, AMZ1, AP2B1, APC, AQP4, ARHGAP20, ARRB1, ASTN1, ATCAY, ATL1, ATP2B1, ATP6V1H, ATP9A, ATPSCKMT, ATRNL1, AZI2, BCAN, BEAN1,
BHLHA9, BMERB1, BRINP2, BRWD1, BTBD10, BTBD9, C11orf87, C12orf43, C1orf216, C2orf69, C3orf70, CABP1, CACNG3, CAMSAP2, CBLN2, CBX6, CCK, CDC50A, CDH8, CDH9, CDK17, CDK5R2, CEP15, CGREF1, CHL1,
CHRNB2, CLEC19A, CNIH3, CNTN3, COL26A1, CPE, CPNE4, CREB5, CREG2, CRYZL1, CSMD1, CSMD2, CSMD3, CSRNP3, CTNND2, CX3CR1, CYRIA, DCAKD, DCLK1, DCLK2, DCX, DGKB, DISP3, DLG2, DLL3,
DOCK7, DPF1, DRD5, DSCAM, EIF2AK4, ELFN2, EMID1, EML2, ENC1, ENSG00000272822, ENSG00000286015, EPHA5, EPOP, ERC2, FAM131A, FAM133A, FAM163B, FAM171B, FAXC, FGFBP3, FIBCD1, FLRT1, FMN2, FREM3, FRMPD4,
FYN, GABRA2, GABRA4, GABRB1, GAD1, GALNTL6, GAREM2, GDAP1, GJA1, GLRA3, GLRB, GNAO1, GNAQ, GPR17, GPR26, GPR45, GRIA2, GRIA3, GRIK3, GRIN2B, GRIN2D, GRIN3A, GRM5, GRM7, GUCY1B1,
HDGFL3, HEY1, HS3ST2, HS6ST3, HTR2A, HTR3B, ICAM5, IDS, IGFBPL1, IGSF22, ISLR2, ITFG1, KCNA6, KCNC2, KCNIP3, KCNQ3, KCNS1, KCNS2, KCNV1, KCTD1, KCTD16, KIAA1549L, KIF5C, KLF16, KLRC2,
KLRC3, LHX2, LINGO1, LMO3, LMO4, LRFN5, LRP11, LRRC55, LRRC7, LRRC8B, LRRN1, LRRTM2, LRRTM3, LSAMP, LZTS1, MACROD2, MAGI2, MAPK1, MAPK10, MAS1, MBOAT2, MCHR2, MEAF6, MEPE, MFSD6,
MGAT5B, MMD, MMP16, MXI1, NALF1, NCALD, NCAM2, NCAN, NEFL, NEFM, NEUROD6, NEXMIF, NIM1K, NLGN3, NLGN4Y, NOVA2, NPM2, NPTN, NPTXR, NPY2R, NRCAM, NRG3, NRSN1, NRSN2, NTRK2,
NUDT11, NWD2, OLFM1, OPHN1, OPRD1, OPRK1, OR7A5, OSTN, PCDH10, PCDH11Y, PCDH17, PCDH19, PCDH20, PCDH9, PCDHB9, PCDHGA10, PCDHGA12, PCDHGA4, PCDHGA7, PCDHGA9, PCDHGB1, PCDHGB2, PCDHGB7, PCDHGC5, PCSK1,
PCYT1B, PDZD11, PELI3, PGM2L1, PHF24, PIGU, PIK3R2, PJA2, PLCB1, PLPPR4, PLPPR5, PLXNA4, PNMA1, PNMA2, PNMA8C, POU6F2, PPP2R2B, PPP4R4, PROKR2, PRRT3, PTN, PTPRA, PTPRT, PTPRZ1, RAB22A,
RAB31, RAB3C, RAB6B, RAB6C, RAPGEF2, RAPGEF4, RFPL1, RFPL2, RGS4, RGS7BP, RHOBTB2, RTN3, RTP1, RXFP1, SCAMP1, SCG3, SCN3B, SDC3, SEMA6B, SERGEF, SESN3, SGTB, SH2D5, SHC3, SHISA9,
SLC1A3, SLC2A13, SLC35F1, SLC7A10, SLIT1, SLITRK1, SMIM43, SNTG1, SORCS3, SPOCK3, SPRED1, SPRED3, SPRYD3, ST6GALNAC5, SYN2, SYN3, SYT11, SYT16, TAFA1, TAFA2, TANC2, TBR1, THY1, TMEM130, TMEM132B,
TMEM132D, TMEM268, TMEM35A, TMOD2, TNR, TPBGL, TTLL7, VSTM2A, WASF1, WIPF2, WNT7A, YWHAH, ZDHHC22, ZNF365

Gene class: Tissue expression cluster 73: Brain - Neuronal signaling
